GO term: positive regulation of cytokine production involved in immune response
Species: Bos taurus
Database: Gene Ontology annotations
Description: Any process that activates or increases the frequency, rate, or extent of cytokine production that contributes to an immune response.
Identifier: GO:0002720
Parent terms: is a positive regulation of cytokine production; is a positive regulation of production of molecular mediator of immune response; is a regulation of cytokine production involved in immune response
Regulates: positively regulates cytokine production involved in immune response
Child terms with annotated genes: positive regulation of T cell cytokine production (13); positive regulation of natural killer cell cytokine production (2); positive regulation of dendritic cell cytokine production (5); positive regulation of myeloid leukocyte cytokine production involved in immune response (10)
Aspect: biological process
Evidence codes: IBA biological aspect of ancestor; IEA electronic annotation; ISS sequence or structural similarity

Genes annotated directly (3):
- CLEC7A (C-type lectin domain containing 7A): involved in, IBA
- F2RL1 (F2R like trypsin receptor 1): involved in, IEA; ISS
- WNT5A (Wnt family member 5A): involved in, ISS; IEA

Genes annotated directly: involved in, IEA (8):
- LAPTM5 (lysosomal protein transmembrane 5)
- KIT (KIT proto-oncogene, receptor tyrosine kinase)
- LACC1 (laccase domain containing 1)
- NOD2 (nucleotide binding oligomerization domain containing 2)
- INAVA (innate immunity activator)
- SPHK2 (sphingosine kinase 2)
- TRIM6 (tripartite motif containing 6)
- IRF5 (interferon regulatory factor 5)

Further genes annotated to more specific terms (23):
TRAF2, TBX21, TRAF6, G3X886, DDX21, IL1B, NR4A3, DHX36, SIRT1, SEMA7A, FZD5, NLRP3, CLNK, TICAM1, DENND1B, CD81, CD74, IL18, PLCG2, RSAD2, IL18R1, CD226, IL4
